# regulation of branching involved in salivary gland morphogenesis (GO:0060693)

Organism: Mus musculus
Source: miEAA, GO Annotations indirect mature

microRNAs (19):
mmu-miR-466k, mmu-miR-3085-3p, mmu-miR-466l-5p, mmu-miR-124-3p, mmu-miR-129-2-3p, mmu-miR-19a-3p, mmu-miR-129-1-3p, mmu-miR-19b-3p, mmu-miR-351-5p, mmu-miR-296-3p, mmu-miR-466i-5p, mmu-miR-1896, mmu-miR-466d-5p, mmu-miR-301b-3p, mmu-miR-134-5p, mmu-miR-298-5p, mmu-miR-125b-5p, mmu-miR-124-5p, mmu-miR-3064-5p
